Gene list: PMC10117161-hmg-2022-ce-00614 Hernandez Supp Table 1 ddac303.xlsx-Gene lists-iBMEC Down
Species: Homo sapiens
Database: Enrichr library Rummagene signatures
Study: PMC10117161
Set type: gene sets mined from supplementary tables of open-access papers
Resource: https://rummagene.com/

Labelled down (1393):
AADACL3, AATF, ABCA12, ABCA5, ABCC4, ABCG2, ABHD17C, ABRAXAS1, ABTB1, ACAD10, ACAD9, ACBD7, ACER2, ACHE, ACSL4, ACSL5, ACY1, ADA, ADAM12, ADAM8, ADAT2, ADCY5, ADGRG6, ADHFE1, ADSS2,
AEBP2, AEN, AFAP1L1, AGAP1, AGAP3, AGTPBP1, AHNAK2, AHRR, AIFM1, AK4, AK4P3, AKR1C1, AKR1C2, AKR1C3, AKR1C4, ALCAM, ALDH1A3, ALDH1L1, ALDH6A1, ALDH7A1, ALDH9A1, ALOX15, ALPK2, AMMECR1, AMPD2,
AMPD3, ANK1, ANKLE1, ANKRD23, ANKRD33, ANKRD33B, ANKRD46, ANKZF1, ANO10, ANO6, ANO9, ANXA11, AP1G2, APOB, APOBEC3B, APOBEC3D, APOBEC3F, APOBEC3G, APOBEC3H, APOC1, APOL1, APOL2, APOO, APOOL, AQP3,
ARAP3, ARHGAP18, ARHGAP8, ARHGEF28, ARHGEF5, ARL15, ARL4D, ARMCX1, ARRB1, ARRDC2, ARRDC3, ARRDC4, ASXL1, ATG16L2, ATG4A, ATG4C, ATG9A, ATG9B, ATL3, ATOX1, ATP10B, ATP11C, ATP1A2, ATP2B1, ATP6AP2,
ATP6V0A4, ATP6V0E1, ATP6V1B1, ATP6V1E1, ATP6V1F, ATP6V1G2, ATP8B1, ATP8B4, AURKC, AVPI1, AZIN2, B2M, B3GNT7, B4GALNT3, BABAM2, BACE1, BAG4, BAHD1, BBS2, BBS9, BCAT2, BCL6B, BCLAF3, BCORL1, BCS1L,
BDH1, BEAN1, BET1, BEX1, BEX2, BEX3, BEX4, BLCAP, BLVRB, BNIPL, BORCS6, BRAF, BRD2, BRD8, BRWD1, BST2, BTG2, BUB1B-PAK6, C1QL2, C1QL3, C1QTNF1, C1QTNF6, C2CD2, CA11, CA5B,
CAB39, CACNA1F, CACNG4, CACNG8, CALB2, CALCOCO2, CALHM4, CALHM5, CALM3, CAMK1G, CAMLG, CAMTA2, CAPN3, CARD10, CARD11, CARHSP1, CASK, CASP8, CASQ1, CBLB, CBR3, CBX7, CC2D2A, CCBE1, CCDC163,
CCDC169-SOHLH2, CCDC183, CCDC28A, CCDC47, CCDC60, CCDC69, CCDC77, CCDC8, CCDC88B, CCL2, CCND3, CCNDBP1, CCNG1, CD14, CD22, CD274, CD33, CD40, CD44, CD74, CD79B, CD82, CD99L2, CDC42, CDC42EP4,
CDC42EP5, CDH12, CDIN1, CDK16, CDKN1A, CDKN1B, CDKN1C, CEACAM1, CEACAM5, CEACAM6, CEACAM7, CEBPA, CEBPB, CEL, CEP120, CEP192, CFAP43, CFAP70, CFLAR, CGN, CHCHD2, CHCHD2P9, CHCHD7, CHM, CHMP4B,
CHMP4BP1, CILK1, CIRSR, CITED4, CKAP2L, CLCN1, CLDN10, CLDN15, CLDN2, CLDN3, CLDN4, CLDND2, CLIC1, CLINT1, CLK1, CLK4, CLPX, CLU, CMBL, CMTM3, CMTM7, CNNM3, CNOT12, CNR1, CNTNAP2,
COL4A5, COLEC12, COP1, COQ8A, CPS1, CPVL, CRAT, CREBRF, CREM, CRIP1, CRY2, CRYL1, CSF1, CSF2RA, CSF3R, CSNK1D, CTC1, CTDSP2, CTDSPL, CTNND1, CUL4B, CXCL16, CYBRD1, CYGB, CYLD,
CYP19A1, CYP2S1, CYP3A43, CYP3A5, CYRIA, CYSTM1, D2HGDH, DAB2, DAPK1, DAPK2, DBNDD1, DBNDD2, DBP, DCAF11, DCAF12L1, DCAF12L2, DCAF17, DCAF4, DCAF4L1, DCAF4L2, DCDC2, DCP1A, DCP1B, DCP2, DDR2,
DDX3X, DEDD2, DENND4A, DGLUCY, DHRS2, DHRS7B, DIAPH2, DLG2, DMAC1, DMD, DMXL2, DNAI3, DNAJB1, DNAJB6, DOCK11, DOCK9, DPPA2, DQX1, DRC4, DRC8, DTX3L, DTX4, DUSP11, DUSP15, DUSP16,
DUSP23, DVL1, DVL1P1, DYRK2, EBI3, ECI2, EDA2R, EDARADD, EDC3, EDNRA, EDNRB, EEF2, EEF2K, EEIG1, EEIG2, EFCAB3, EFEMP1, EFHD2, EFNB1, EGF, EHD2, EIF1AX, EIF1AY, EIF2S3, EIF2S3B,
EIF3C, EIF3CL, EIF3D, EIF3E, EIF3M, EIF4A2, EIF4B, ELAC2, ELF3, ELMO3, ELOVL6, ELP2, EMC2, EML2, ENDOV, ENHO, ENOX2, ENPP1, EPB41L1, EPB41L4B, EPHA1, EPHB3, EPHB6, EPM2AIP1, EPSTI1,
ERBB3, ERCC5, ERLIN1, ESD, ESPN, ESRRA, ETFA, ETHE1, ETS2, ETV4, EVA1A, EXOC3, FAM110A, FAM120C, FAM131B, FAM156A, FAM156B, FAM199X, FAM219A, FAM8A1, FAS, FAT2, FAXDC2, FBXO32, FBXO8,
FBXW2, FCGRT, FCHO1, FDXR, FGF2, FGFR3, FKBP1A, FKBP1C, FKBP5, FLVCR2, FLYWCH1, FLYWCH2, FMN2, FNDC5, FOXA3, FOXJ1, FOXJ3, FOXK1, FOXO4, FRA10AC1, FRAT2, FRMPD3, FST, FSTL4, FTH1,
FTL, FUNDC1, FUT4, FXYD3, FZD4, FZD5, FZD7, GABRE, GALT, GAS1, GAS6, GATA2, GATA3, GATA6, GBGT1, GDF11, GDF15, GDPD5, GEM, GEMIN8, GFPT2, GGA1, GINM1, GJA3, GJA5,
GJD3, GLDC, GLE1, GLUD1, GLUD2, GMDS, GNG12, GNG2, GNPDA1, GOLGA1, GOLGB1, GOLPH3L, GORASP1, GOSR1, GPAT4, GPC3, GPC4, GPD1L, GPHN, GPHRA, GPHRB, GPR155, GPR160, GPR173, GPR20,
GPR26, GPR50, GPRC5B, GRAMD2A, GRAMD2B, GRB7, GRIN2D, GRIP2, GRIPAP1, GRK5, GRSF1, GSDMD, GSKIP, GSN, GSTK1, GSTM2, GSTM4, GTF2H2, GTF2H2C, GTF2H2C_2, GUCY1B1, GUCY2F, HACD4, HACE1, HADHA,
HAPLN1, HCAR1, HCAR2, HCAR3, HCN2, HDAC10, HDAC11, HECTD3, HERC3, HERPUD1, HES2, HIBADH, HIC2, HK1, HLA-DOA, HLA-DQB1, HLA-DQB2, HM13, HMGA1, HOXA5, HOXC13, HPRT1, HPSE, HRC, HS1BP3,
HS6ST2, HSBP1L1, HSD17B11, HSD17B4, HSD3B1, HSD3B2, HSPA1B, HTR1D, HTT, HYCC2, ID1, IFI27, IFI27L1, IFI27L2, IFIH1, IFITM1, IFITM2, IFITM3, IGBP1, IGBP1C, IGDCC4, IGF2, IGFBP4, IGFBPL1, IGIP,
IGSF1, IK, IKBKB, IKBKE, IKZF4, IL13RA1, IL16, IL2RB, ILRUN, IMMP2L, IMPDH1, INF2, INKA2, INPP5D, INSR, INTU, IRF1, IRF2, ISCU, ITPKC, ITSN2, JADE2, JADE3, JARID2, JMY,
JRKL, JUP, KAT2B, KATNAL2, KCNAB1, KCND2, KCNE5, KCNF1, KCNG1, KCNJ10, KCNK5, KDM1A, KDM4C, KDM5C, KDR, KDSR, KHDC4, KIAA1143, KIF13B, KIF21A, KIF3B, KIZ, KLHL13, KLHL15, KLHL24,
KLHL35, KLRC2, KLRC4, KRT15, KRT19, KRT81, L3MBTL3, LAMA1, LAMP3, LAP3, LAPTM4B, LARP6, LDAH, LEFTY1, LETMD1, LGALS3, LGALS3BP, LGALS8, LGI2, LGI4, LHFPL4, LHX5, LIFR, LIG3, LITAF,
LMBRD1, LPAR3, LPAR5, LPXN, LRCH2, LRCH4, LRRC23, LRRC37A, LRRC37A2, LRRC37A3, LRRC37B, LRRK1, LRRTM4, LTBR, LURAP1, LY6E, LY6H, LYG1, LYPD3, LYPLAL1, LYRM1, LYST, MACROD1, MAGED2, MAGEH1,
MAGI2, MAN1A1, MANSC1, MAP3K13, MAP3K3, MARCO, MARK3, MARVELD1, MARVELD2, MASP1, MBLAC2, MBNL3, MBOAT1, MBOAT2, MCOLN2, ME2, MED18, MEF2A, MEIOC, MEIS1, MEIS3, MEIS3P1, MEIS3P2, MERTK, MEST,
METTL15, METTL15P1, METTL27, MFAP5, MGAT4A, MGLL, MIB1, MICU1, MICU3, MID1IP1, MID2, MIER3, MIF4GD, MKNK2, MKRN1, MKRN4P, MLF1, MLKL, MMRN2, MNDA, MOCS1, MORC4, MORF4L2, MOSPD1, MOV10,
MOXD1, MPP1, MPPE1, MPRIP, MRE11, MRPL14, MRRF, MTA3, MTM1, MTMR1, MTMR7, MUC16, MUC19, MUC3A, MUC3B, MVB12A, MXD1, MXI1, MXRA8, MYBL1, MYCT1, MYH7B, MYO15B, MYO18A, MYO5B,
MYO7A, MYOF, N4BP2L1, NADSYN1, NAGK, NAIP, NAMPT, NAPRT, NARS1, NCAM2, NCEH1, NCOA4, NDFIP1, NDUFAF2, NDUFV1, NDUFV3, NECTIN1, NECTIN4, NEDD4L, NEURL1, NFATC1, NFKBIA, NHLRC3, NHS, NID2,
NINJ1, NIPSNAP1, NIPSNAP2, NIT2, NKD2, NKPD1, NLGN3, NLGN4X, NLGN4Y, NLRC5, NLRP2, NLRP7, NMD3, NMNAT2, NNAT, NOA1, NOL3, NOL4L, NOS2, NOTCH1, NPEPPS, NPNT, NQO2, NR2C1, NR2F2,
NR6A1, NRK, NUDCD3, NUDT12, NUDT4, NUPR1, NXPH4, NXT2, NYAP1, NYNRIN, OAF, OCRL, OFD1, OGDHL, OGT, OLFML1, OMA1, OPHN1, OR2A4, OR2A7, ORAI3, ORMDL3, OSBPL3, OSBPL6, OSR1,
OTUD5, OVOL1, OXTR, P2RX3, P2RX4, PABIR2, PABIR3, PABPC1, PABPC3, PABPC4, PAIP2B, PAK6, PANX2, PAOX, PAQR6, PAQR7, PARP9, PATL1, PC, PCCA, PCDH1, PCDHB10, PCDHB11, PCDHB12, PCDHB13,
PCDHB14, PCDHB16, PCDHB8, PCDHB9, PCDHGC3, PCMTD1, PCTP, PCYT1B, PDCD4, PDK2, PDK3, PDPR, PDRG1, PDXDC1, PDXDC2P, PDZD2, PDZD7, PEA15, PEF1, PEX12, PEX6, PGF, PGS1, PHF6, PHGDH,
PHKA2, PHLDA2, PHLDB3, PIGA, PIGZ, PIK3IP1, PIM2, PINK1, PIP4K2A, PISD, PITPNC1, PJA1, PJVK, PKN2, PLA2G12A, PLAC8, PLAG1, PLAU, PLCB1, PLCB4, PLCD1, PLCXD3, PLD5, PLEKHA6, PLEKHF1,
PLEKHH2, PLIN2, PLSCR1, PML, PMPCB, PNMA8B, PNPLA2, PNPLA8, PNPO, PNRC1, POFUT1, POLA1, POLI, POLM, POLR1D, POLR2F, POU2AF3, POU2F3, PPA1, PPIL3, PPM1A, PRDX4, PRKCD, PRKX, PRKY,
PRNP, PROM2, PRPF38B, PRPS1, PRPS2, PRR5, PRRG1, PRRG4, PRTG, PRXL2A, PSD4, PSG1, PSG3, PSG4, PSG6, PSG7, PSG8, PSG9, PSMB8, PSMD10, PSME1, PSMG2, PSTPIP2, PTCHD4, PTGES,
PTGR1, PTGR3, PUDP, PUM2, PURA, PVRIG, PYHIN1, RAB11FIP4, RAB1B, RAB1C, RAB29, RAB38, RAB3D, RAB3IL1, RAB40A, RAB40AL, RAB40B, RAB9A, RAB9B, RAC1, RAC2, RACK1, RADX, RALB, RALBP1,
RAP2C, RASGEF1A, RASGEF1B, RASL10A, RASSF8, RBL2, RBM41, RBM47, RBMX2, RCOR1, RETREG3, REXO4, RFK, RGMA, RGS10, RGS14, RGS16, RHBDL3, RHOBTB2, RIBC1, RICTOR, RIN1, RIN3, RIOK3, RIPPLY3,
RMND5A, RND1, RNF112, RNF168, RNF187, RNF20, RNF207, RNF24, RNPEPL1, RP2, RPE, RPEL1, RPGR, RPL10A, RPL12, RPL14, RPL18, RPL18A, RPL22L1, RPL24, RPL29, RPL3, RPL32, RPL34, RPL36,
RPL36A, RPL38, RPL39, RPS10, RPS14, RPS15A, RPS18, RPS19, RPS23, RPS26, RPS26P11, RPS27L, RPS29, RPS3, RPS4X, RPS6KA3, RPS9, RPUSD4, RRAGA, S100A10, S100A11, S100A13, S100A16, S100A3, S100A4,
S100A6, S100A7, S100A7A, S100A7P3, SACK1F, SAP25, SAP30, SAT1, SCAMP1, SCARA3, SCN11A, SCNN1A, SCNN1B, SDC1, SDCBP, SDCBP2, SDHA, SEC31B, SECISBP2L, SELENOP, SEMA7A, SENP7, SERF2, SERPINA1, SERPINA5,
SERPINB1, SERPINE1, SERPINF2, SERPING1, SESN1, SETD7, SF3B1, SFMBT2, SGPP1, SH2D1A, SH3BP1, SH3BP5, SH3GL3, SH3GLB2, SH3KBP1, SHISA4, SIGLEC6, SIGMAR1, SIL1, SIN3B, SIRPA, SIRPB1, SIRPG, SLC10A4, SLC11A2,
SLC12A2, SLC13A4, SLC15A2, SLC16A1, SLC16A12, SLC16A2, SLC16A3, SLC16A8, SLC17A5, SLC18A3, SLC1A3, SLC1A5, SLC22A15, SLC23A2, SLC25A23, SLC25A27, SLC25A43, SLC27A1, SLC29A1, SLC29A3, SLC2A13, SLC30A8, SLC35A1, SLC35C1, SLC38A4,
SLC39A2, SLC39A8, SLC44A3, SLC44A5, SLC46A1, SLC52A3, SLC67A1, SLC71A2, SLC7A2, SLC7A8, SLC9A3, SLC9A7, SLCO3A1, SLCO4C1, SMARCA1, SMARCD2, SMC1A, SMN1, SMN2, SMOC1, SMOC2, SMPD1, SMPDL3A, SMS, SNAP23,
SNAPC1, SNCG, SNX12, SNX3, SNX30, SNX33, SOAT1, SOD3, SOHLH2, SORL1, SOX13, SOX2, SP100, SP6, SPACDR, SPAG17, SPAG9, SPATA18, SPATA20, SPATS1, SPATS2L, SPEG, SPP1, SPR, SPTBN1,
SPTLC2, SPTLC3, SQSTM1, SRPX2, SSC4D, ST3GAL1, ST3GAL4, ST6GAL1, ST6GALNAC6, ST7L, STAG2, STAMBPL1, STAP2, STAT5A, STAT6, STC2, STEAP3, STK17B, STON1, STON1-GTF2A1L, STPG3, STRA6, STX16, STX17, STXBP1,
STYK1, SUOX, SUPT5H, SUSD6, SYBU, SYCP2L, SYNGR1, SYPL1, SYT12, SYT14, SYTL4, SYTL5, TAB3, TAF4B, TAF5, TAPBPL, TBC1D17, TBC1D2B, TBC1D4, TBC1D8B, TBL1X, TBL1Y, TBX15, TCEAL1, TCEAL3,
TCEAL5, TCEAL7, TCEAL8, TCEAL9, TCEANC, TCFL5, TCN2, TEDC1, TENT5A, TERF2IP, TESK2, TFE3, TFEB, TFPI, TGFBR3, TGM4, THNSL2, THOC3, TIMM8A, TLCD4, TM2D3, TM9SF4, TMBIM1, TMC4, TMC5,
TMC7, TMCO6, TMEM101, TMEM123, TMEM135, TMEM141, TMEM164, TMEM165, TMEM175, TMEM176A, TMEM176B, TMEM219, TMEM243, TMEM47, TMEM54, TMEM63A, TMEM87B, TMEM92, TMPRSS13, TMSB4X, TNFAIP2, TNFRSF10A, TNFRSF10B, TNFRSF10C, TNFRSF10D,
TNFRSF1B, TNFSF9, TNKS, TNNT3, TNS1, TNXA, TNXB, TOMM20, TOMM70, TOP1MT, TOP2A, TOR1AIP2, TOR4A, TP53, TP53INP1, TP73, TPRA1, TPRG1L, TPX2, TRAF2, TRANK1, TRAPPC2, TRAPPC4, TRAPPC9, TRIM14,
TRIM16, TRIM16L, TRIM17, TRIM25, TRIM27, TRIM29, TRIM32, TRIM38, TRIM62, TRIM66, TRIM7, TRIP10, TRIQK, TRMT1L, TRO, TRPC5OS, TRPV2, TRPV3, TRPV6, TSC1, TSC22D3, TSFM, TSHZ1, TSPAN15, TSPAN5,
TSPYL2, TSTD1, TUBA3C, TUBA3D, TVP23B, TVP23C, TVP23C-CDRT4, TWIST2, TXN, TXNDC16, TXNIP, TXNRD3, TYW1, TYW1B, UAP1L1, UBA1, UBALD2, UBE2D1, UBE2G1, UBE2H, UBE2L6, UBE2O, UBE4A, UBN2, UBXN4,
UCP2, UNC13D, UNC5B, UNC93B1, UQCC1, UQCRC2, URB1, USHBP1, USP11, USP40, USP46, UVRAG, VAMP5, VCAN, VOPP1, VPS13B, VPS33B, VSIG10L, VWCE, VWDE, WASHC2A, WASHC2C, WDR19, WDR44, WDR86,
WDTC1, WHAMM, WHRN, WIPI2, WNT7A, WWOX, WWP1, XKR6, ZAN, ZBED5, ZBTB33, ZC3HAV1, ZCCHC3, ZDHHC9, ZER1, ZMAT3, ZNF117, ZNF217, ZNF251, ZNF266, ZNF280C, ZNF385A, ZNF385C, ZNF395, ZNF467,
ZNF490, ZNF557, ZNF558, ZNF561, ZNF562, ZNF595, ZNF691, ZNF697, ZNF708, ZNF716, ZNF718, ZNF726, ZNF728, ZNF732, ZNF780A, ZNF90, ZNHIT6, ZSCAN26
